# Primary Biliary Cirrhosis

Organism: Homo sapiens
Source: miEAA, HMDD precursor

microRNAs (7):
- hsa-let-7b
- hsa-mir-122
- hsa-mir-139
- hsa-mir-197
- hsa-mir-299
- hsa-mir-328
- hsa-mir-505
